microRNA set: sperm plasma membrane (GO:0097524)
Species: Homo sapiens
Database: miEAA, GO Annotations indirect mature

microRNAs (172):
hsa-miR-599, hsa-miR-1224-3p, hsa-miR-548z, hsa-miR-6780b-5p, hsa-miR-6741-3p, hsa-miR-130b-5p, hsa-miR-5571-5p, hsa-miR-6867-3p, hsa-miR-1252-5p, hsa-miR-3198, hsa-miR-26a-2-3p, hsa-miR-23a-5p, hsa-miR-20b-5p, hsa-miR-8055, hsa-miR-4747-5p, hsa-miR-548am-3p, hsa-miR-106a-3p, hsa-miR-532-3p, hsa-miR-1343-3p, hsa-miR-6758-5p, hsa-miR-514b-3p, hsa-miR-1244, hsa-miR-498-5p, hsa-miR-570-5p, hsa-miR-186-5p,
hsa-miR-4315, hsa-miR-548aw, hsa-miR-183-5p, hsa-miR-4710, hsa-miR-4430, hsa-miR-629-3p, hsa-miR-3666, hsa-miR-484, hsa-miR-449c-3p, hsa-miR-939-3p, hsa-miR-4753-3p, hsa-miR-424-5p, hsa-miR-3155a, hsa-miR-4749-3p, hsa-miR-6769b-3p, hsa-miR-3928-5p, hsa-miR-519d-3p, hsa-miR-4638-5p, hsa-miR-340-3p, hsa-miR-15b-5p, hsa-miR-1976, hsa-miR-548aj-3p, hsa-miR-4309, hsa-miR-6783-5p, hsa-miR-4725-3p,
hsa-miR-301b-3p, hsa-miR-33a-5p, hsa-miR-548ae-3p, hsa-miR-4534, hsa-miR-3124-3p, hsa-miR-2467-3p, hsa-miR-92a-3p, hsa-miR-548ac, hsa-miR-129-5p, hsa-miR-16-5p, hsa-miR-504-3p, hsa-miR-5196-5p, hsa-miR-8080, hsa-miR-218-5p, hsa-miR-548aq-3p, hsa-miR-4284, hsa-miR-106b-5p, hsa-miR-518a-5p, hsa-miR-8079, hsa-miR-6852-5p, hsa-miR-122-5p, hsa-miR-564, hsa-miR-335-5p, hsa-miR-514a-3p, hsa-miR-6828-5p,
hsa-miR-8086, hsa-miR-1260b, hsa-miR-6881-3p, hsa-miR-4271, hsa-miR-130b-3p, hsa-miR-6806-3p, hsa-miR-1827, hsa-miR-141-5p, hsa-miR-548ba, hsa-miR-24-3p, hsa-miR-4713-5p, hsa-miR-500b-3p, hsa-miR-497-5p, hsa-miR-3652, hsa-miR-548x-3p, hsa-miR-127-5p, hsa-miR-26b-5p, hsa-miR-1252-3p, hsa-miR-15a-5p, hsa-miR-3155b, hsa-miR-454-3p, hsa-miR-4756-3p, hsa-miR-1260a, hsa-miR-301a-3p, hsa-miR-6856-5p,
hsa-miR-4294, hsa-miR-4295, hsa-miR-6890-3p, hsa-miR-143-3p, hsa-miR-3161, hsa-miR-4533, hsa-miR-4476, hsa-miR-7854-3p, hsa-miR-6876-5p, hsa-miR-7843-3p, hsa-miR-4790-5p, hsa-miR-922, hsa-miR-3183, hsa-miR-33a-3p, hsa-miR-130a-3p, hsa-miR-6838-5p, hsa-miR-26a-1-3p, hsa-miR-33b-5p, hsa-miR-1289, hsa-miR-6742-3p, hsa-miR-93-5p, hsa-miR-6088, hsa-miR-7111-3p, hsa-miR-17-5p, hsa-miR-150-5p,
hsa-miR-6134, hsa-miR-4708-5p, hsa-miR-548bb-3p, hsa-miR-493-3p, hsa-miR-5197-5p, hsa-miR-195-5p, hsa-miR-1264, hsa-miR-548ai, hsa-miR-527, hsa-miR-3646, hsa-miR-20a-5p, hsa-miR-3919, hsa-miR-1294, hsa-miR-6827-3p, hsa-miR-6514-5p, hsa-miR-4684-3p, hsa-miR-548j-3p, hsa-miR-4772-3p, hsa-miR-6793-3p, hsa-miR-6780a-3p, hsa-miR-640, hsa-miR-4539, hsa-miR-3135b, hsa-miR-4635, hsa-miR-548ah-3p,
hsa-miR-1307-3p, hsa-miR-6830-5p, hsa-miR-26a-5p, hsa-miR-548h-3p, hsa-miR-6783-3p, hsa-miR-2116-3p, hsa-miR-196b-5p, hsa-miR-6879-3p, hsa-miR-452-3p, hsa-miR-548ag, hsa-miR-8082, hsa-miR-196a-5p, hsa-miR-150-3p, hsa-miR-4723-3p, hsa-miR-3133, hsa-miR-4770, hsa-miR-23b-5p, hsa-miR-518a-3p, hsa-miR-1245a, hsa-miR-5579-3p, hsa-miR-561-5p, hsa-miR-548d-3p
